# walking behavior

Organism: Mus musculus
Source: miEAA, miRPathDB GO Biological process mature

microRNAs (1):
mmu-miR-211-5p
